Term: ICD10:N329
Species: Homo sapiens
Database: DISEASES (Jensen lab), knowledge channel; confidence from 1 to 5

Genes annotated directly (2):
- SLC3A1 (solute carrier family 3 member 1): confidence 5, MedlinePlus | confidence 4, UniProtKB-KW
- SLC7A9 (solute carrier family 7 member 9): confidence 5, MedlinePlus | confidence 4, UniProtKB-KW

Genes annotated directly: confidence 5, MedlinePlus (27):
- FAT1 (FAT atypical cadherin 1)
- KMT2C (lysine methyltransferase 2C)
- ELF3 (E74 like ETS transcription factor 3)
- KMT2D (lysine methyltransferase 2D)
- RAF1 (Raf-1 proto-oncogene, serine/threonine kinase)
- KDM6A (lysine demethylase 6A)
- HRAS (HRas proto-oncogene, GTPase)
- TP53 (tumor protein p53)
- MDM2 (MDM2 proto-oncogene)
- RAC1 (Rac family small GTPase 1)
- RB1 (RB transcriptional corepressor 1)
- ATM (ATM serine/threonine kinase)
- CCNE1 (cyclin E1)
- RHOB (ras homolog family member B)
- ERBB2 (erb-b2 receptor tyrosine kinase 2)
- EP300 (EP300 lysine acetyltransferase)
- ARID1A (AT-rich interaction domain 1A)
- PTEN (phosphatase and tensin homolog)
- PIK3CA (phosphatidylinositol-4,5-bisphosphate 3-kinase catalytic subunit alpha)
- CDKN1A (cyclin dependent kinase inhibitor 1A)
- FGFR3 (fibroblast growth factor receptor 3)
- KMT2B (lysine methyltransferase 2B)
- CDKN2A (cyclin dependent kinase inhibitor 2A)
- CREBBP (CREB binding lysine acetyltransferase)
- SPTAN1 (spectrin alpha, non-erythrocytic 1)
- KMT2A (lysine methyltransferase 2A)
- STAG2 (STAG2 cohesin complex component)
